# Choroidal dystrophy central areolar

Organism: Homo sapiens
Source: Enrichr library Rare Diseases AutoRIF ARCHS4 Predictions
Set type: genes associated with a disease
Resource: https://amp.pharm.mssm.edu/geneshot/

Genes (200):
ABCB5 ABHD17AP1 AC010731.6 AC090505.5 ACY3 ADPRM AFG1L ARHGEF15 ARL1 ASB9 ASIC4 ATP6V1E2 AZIN2 BCL7B BCO2 BOP1 C11orf71 C6orf62 CA14 CABLES1 CACUL1 CARMIL1 CD63 CDC42BPA CEP126
CFAP61 CNN3 CPE CRX CSNK1A1 CTNNB1 CTSF CTSK CYP4F11 DBT DCDC1 DCT DEPP1 DIPK2B DSTYK EFCAB6 EFHC1 EGFEM1P ENAM ENPP2 ENPP5 EPHX2 ERLN ERO1A FAM171B
FAM181A FAM184A FAM47E FBXL2 FBXO3 FICD FKBP9 FMN1 FNDC11 FNIP1 FOXA3 FRG2DP FYB2 FZD4 GABRA5 GDF2 GHR GLG1 GPR143 GPT HACD3 HMGCL HSPG2 ICA1L IFT81
KANSL1L KIF12 KRT18P26 LHCGR LHFPL5 LIN7C LONP2 MAGEA12 MAGED2 MCAM MCOLN3 MEIOC MEIS1 MITF MLANA MLXIPL MORF4L1 MPDZ MPV17 MRLN MTHFD1L MTO1 MYCBPAP MYCT1 NARS2
NCAPH2 NOTCH4 NTSR2 OCA2 P4HA3 PABPC1L2A PCDHB11 PCDHGA8 PDXDC2P PIPOX PKD1L2 PLEKHA5 PLGRKT PMEL PON2 PPARGC1A PPP1CB PPP6R3 PREB PROS1 PRUNE2 PRXL2A PRXL2C PTEN PTGR2
PTPRG PTPRM RAB33B RAD52 RETSAT RGR RIN2 RP11-278J20.2 RP11-33B1.1 RP11-460G11.2 RP11-515E23.1 RP11-927P21.9 RP4-635E18.9 RPL32P26 RRAGD RSPRY1 RTCB SCARB2 SCG5 SCOC SEC22B SEC31A SHE SLC24A5 SLC41A3
SLC45A2 SLC7A8 SLU7 SMAD1 SMIM2 SNAI2 SNX13 SOX10 SPAG16 SPATA6 SPATA6L SPDYE5 SRP9 SSBP2 SYTL4 TBC1D16 THNSL1 THUMPD1 TIE1 TMCO6 TMED3 TMED4 TMEM106B TMEM263 TMEM33
TMEM67 TOMM34 TRIM63 TRIQK TSC1 TSPYL1 TTC8 TTR TUBGCP3 TUSC3 TYRP1 UGGT2 VAT1 VEZT VPS45 WSB1 ZFAND4 ZKSCAN1 ZNF19 ZNF252P ZNF35 ZNF385C ZNF568 ZNF707 ZNF91
